Organism: Homo sapiens
Source: Enrichr library Rare Diseases GeneRIF Gene Lists
Set type: genes associated with a disease
Resource: https://www.ncbi.nlm.nih.gov/gene/about-generif

Genes (28):
- AGT (angiotensinogen)
- APOA1 (apolipoprotein A1)
- APOE (apolipoprotein E)
- APP (amyloid beta precursor protein)
- AZIN2 (antizyme inhibitor 2)
- BGN (biglycan)
- CACNA1A (calcium voltage-gated channel subunit alpha1 A)
- CD70 (CD70 molecule)
- CLU (clusterin)
- COL4A1 (collagen type IV alpha 1 chain)
- DCN (decorin)
- DST (dystonin)
- HTRA1 (HtrA serine peptidase 1)
- JAG1 (jagged canonical Notch ligand 1)
- KDR (kinase insert domain receptor)
- LPA (lipoprotein(a))
- LTBP1 (latent transforming growth factor beta binding protein 1)
- MTHFR (methylenetetrahydrofolate reductase)
- NOTCH3 (notch receptor 3)
- NR0B2 (nuclear receptor subfamily 0 group B member 2)
- OCLN (occludin)
- ODC1 (ornithine decarboxylase 1)
- PDGFRB (platelet derived growth factor receptor beta)
- PSEN1 (presenilin 1)
- PSEN2 (presenilin 2)
- RNF213 (ring finger protein 213)
- TIMP3 (TIMP metallopeptidase inhibitor 3)
- TREX1 (three prime repair exonuclease 1)

Set: CADASIL
